autosomal recessive nonsyndromic hearing loss 36
Homo sapiens, GenCC gene-disease validity submissions

Identifier: MONDO:0012170

Genes (1):
- ESPN (espin): moderate (autosomal recessive, Ambry Genetics); limited (autosomal dominant, Ambry Genetics); strong (autosomal recessive, Labcorp Genetics (formerly Invitae)) PMID:15286153 PMID:15930085; definitive (autosomal recessive, G2P) PMID:15286153 PMID:15930085
